Gene list: microtubule polymerization (GO:0046785)
Species: Drosophila melanogaster
Database: FlyEnrichr library GO Biological Process GeneRIF Predicted zscore
Set type: genes predicted for the term from their co-expression with genes already linked to it

Genes (22):
aux, Bap170, Bub1, BubR1, cnk, CoRest, cos, emb, Ge-1, hyd, Iswi, Klp61F, Nup153, Nup154, pav, pds5, Rox8, snama, Spc105R, sti, trr, vimar
